# autosomal recessive congenital nystagmus 8

Organism: Rattus norvegicus
Source: Rat Genome Database disease ontology annotations
Evidence codes: ISO sequence orthology

An autosomal recessive congenital nystagmus characterized by the presence of bilateral horizontal nystagmus in the absence of other neurologic signs or symptoms and that has material basis in homozygous mutation in the ROBO1 gene on chromosome 3p12.3.

Genes annotated directly (1):
- Robo1 (roundabout guidance receptor 1): ISO from OMIM

Identifier: DOID:0061178
Synonyms: congenital nystagmus 8; congenital nystagmus 8, autosomal recessive; NYS8
Parent terms: is a autosomal recessive congenital nystagmus
